Set: WP_NOD_LIKE_RECEPTOR_NLR_SIGNALING_PATHWAY
Species: Mus musculus
Database: MSigDB 2026.2.Mm, WikiPathways
Description: Nod like receptor NLR signaling pathway
Exact source: WP1256

Members (9):
- Cd40 (CD40 antigen)
- Chuk (conserved helix-loop-helix ubiquitous kinase)
- Ephb2 (Eph receptor B2)
- Erbin (Erbb2 interacting protein)
- Ikbkb (inhibitor of kappaB kinase beta)
- Ikbkg (inhibitor of kappaB kinase gamma)
- Map3k7 (mitogen-activated protein kinase kinase kinase 7)
- Mapk8 (mitogen-activated protein kinase 8)
- Rela (Rela proto-oncogene, NFKB subunit)
